Gene list: sensory ataxia
Species: Homo sapiens
Database: Harmonizome dataset HPO Gene-Disease Associations
Description: Incoordination of movement caused by a deficit in the sensory nervous system. Sensory ataxia can be distinguished from cerebellar ataxia by asking the patient to close his or her eyes. Persons with cerebellar ataxia show only a minimal worsening of symptoms, whereas persons with sensory ataxia show a marked worsening of symptoms. (Human Phenotype Ontology, HP_0010871)
Link: http://compbio.charite.de/hpoweb/showterm?id=HP:0010871
Set type: phenotype
Association: gene-phenotype associations by mapping disease genes to disease phenotypes
Measurement: association by data aggregation

Genes (7):
- PMP22 (peripheral myelin protein 22)
- MPZ (myelin protein zero)
- GPI (glucose-6-phosphate isomerase)
- FLVCR1 (FLVCR choline and heme transporter 1)
- PRX (periaxin)
- TWNK (twinkle mtDNA helicase)
- EGR2 (early growth response 2)
